Compound: nu2058
Species: Homo sapiens
Database: DSigDB
Evidence: ChEMBL activity

Targets (1):
- NFE2L2 (NFE2 like bZIP transcription factor 2): Potency 18356.4 nM
